GO term: H4/H2A histone acetyltransferase complex
Species: Xenopus laevis
Database: Gene Ontology annotations
Description: A multisubunit complex that catalyzes the acetylation of histones H4 and H2A.
Identifier: GO:0043189
Synonyms: H4/H2A HAT complex
Parent terms: is a H4 histone acetyltransferase complex
Child terms with annotated genes: NuA4 histone acetyltransferase complex (11)
Aspect: cellular component
Evidence codes: IEA electronic annotation

Genes annotated directly (1):
- mrgbp.L (MRG/MORF4L binding protein L homeolog): part of, IEA

Further genes annotated to more specific terms (10):
- dmap1.L (DNA methyltransferase 1 associated protein 1 L homeolog)
- ep400.L (E1A binding protein p400 L homeolog)
- epc1.S (enhancer of polycomb homolog 1 S homeolog)
- epc2.L (enhancer of polycomb homolog 2 L homeolog)
- epc2.S (enhancer of polycomb homolog 2 S homeolog)
- ing3.L (inhibitor of growth family member 3 L homeolog)
- ing3.S (inhibitor of growth family member 3 S homeolog)
- mbtd1.L (mbt domain containing 1 L homeolog)
- meaf6.L (MYST/Esa1-associated factor 6 L homeolog)
- meaf6.S (MYST/Esa1-associated factor 6 S homeolog)
